Organism: Homo sapiens
Source: Harmonizome dataset HMDB Metabolites of Enzymes
Set type: metabolite
Association: protein-metabolite associations by manual literature curation
Measurement: association by literature curation

Genes (34):
- PNPLA4 (patatin like domain 4, phospholipase and triacylglycerol lipase)
- CD36 (CD36 molecule (CD36 blood group))
- PLB1 (phospholipase B1)
- PNPLA3 (patatin like domain 3, 1-acylglycerol-3-phosphate O-acyltransferase)
- APOB (apolipoprotein B)
- MOGAT2 (monoacylglycerol O-acyltransferase 2)
- PNLIPRP2 (pancreatic lipase related protein 2 (gene/pseudogene))
- MTTP (microsomal triglyceride transfer protein)
- MOGAT1 (monoacylglycerol O-acyltransferase 1)
- APOE (apolipoprotein E)
- SLC27A1 (solute carrier family 27 member 1)
- LIPE (lipase E, hormone sensitive type)
- APOA1 (apolipoprotein A1)
- APOA5 (apolipoprotein A5)
- LIPG (lipase G, endothelial type)
- APOC3 (apolipoprotein C3)
- PNLIP (pancreatic lipase)
- CEL (carboxyl ester lipase)
- MGLL (monoglyceride lipase)
- CPT2 (carnitine palmitoyltransferase 2)
- MOGAT3 (monoacylglycerol O-acyltransferase 3)
- PNLIPRP1 (pancreatic lipase related protein 1)
- LIPA (lipase A, lysosomal acid type)
- DGAT2 (diacylglycerol O-acyltransferase 2)
- LPL (lipoprotein lipase)
- APOA4 (apolipoprotein A4)
- P4HB (prolyl 4-hydroxylase subunit beta)
- CETP (cholesteryl ester transfer protein)
- DGAT1 (diacylglycerol O-acyltransferase 1)
- CPT1B (carnitine palmitoyltransferase 1B)
- CPT1A (carnitine palmitoyltransferase 1A)
- LIPF (lipase F, gastric type)
- CES1 (carboxylesterase 1)
- LIPC (lipase C, hepatic type)

Gene list: TG(16:1(9Z)/24:1(15Z)/20:4(5Z,8Z,11Z,14Z))
Link: http://www.hmdb.ca/metabolites/HMDB48732
